Organism: Homo sapiens
Source: Alliance of Genome Resources disease annotations
Evidence codes: IAGP association of genotype and phenotype

Associated genes (5):
- CLEC16A (C-type lectin domain containing 16A): implicated, IAGP PMID:18593762
- CIITA (class II major histocompatibility complex transactivator): implicated, IAGP PMID:18593762
- HLA-DQB1 (major histocompatibility complex, class II, DQ beta 1): implicated, IAGP PMID:12072047; IAGP PMID:20455895
- PTPN22 (protein tyrosine phosphatase non-receptor type 22): implicated, IAGP PMID:18301444
- HLA-DRB1 (major histocompatibility complex, class II, DR beta 1): implicated, IAGP PMID:21816777; IAGP PMID:19858318

Disease: Addison's disease
An adrenal cortical hypofunction that is characterized by insufficient steroid hormone production by the adrenal glands.
Identifier: DOID:13774
Synonyms: Addison disease; Addison disease, chronic adrenal insufficiency; Addisons disease; adrenal aplasia; adrenal hypoplasia; familial hypoadrenocorticism
Parent terms: is a adrenal cortical hypofunction; is a autoimmune disease; is a Adrenal Insufficiency
